microRNA set: PWP2
Species: Homo sapiens
Database: miEAA, miRTarBase mature

microRNAs (5):
- hsa-miR-181b-5p
- hsa-miR-342-3p
- hsa-miR-34a-5p
- hsa-miR-455-3p
- hsa-miR-92a-3p
